Organism: Homo sapiens
Source: miEAA, GO Annotations indirect mature

microRNAs (11):
hsa-miR-764 hsa-miR-4421 hsa-miR-6821-3p hsa-miR-3934-5p hsa-miR-125a-3p hsa-miR-5699-3p hsa-miR-6790-3p hsa-miR-6787-3p hsa-miR-122-5p hsa-miR-640 hsa-miR-378a-5p

microRNA set: dipeptide transport (GO:0042938)
